Organism: Caenorhabditis elegans
Source: Alliance of Genome Resources disease annotations
Evidence codes: IEA electronic annotation; IMP mutant phenotype

Associated genes (22):
- mig-5 (Segment polarity protein dishevelled homolog mig-5): implicated via orthology, IEA based on DVL1 (Hsa)
- dsh-1 (DiSHevelled related): implicated via orthology, IEA based on DVL1 (Hsa), DVL1P1 (Hsa)
- dsh-2 (DiSHevelled related): implicated via orthology, IEA based on DVL1 (Hsa), DVL1P1 (Hsa)
- mrpl-40 (Large ribosomal subunit protein mL40): implicated via orthology, IEA based on mRpL40 (Dme)
- K11H3.3 (Putative tricarboxylate transport protein, mitochondrial): implicated via orthology, IEA based on sea (Dme)
- ess-2 (Splicing factor ESS-2): implicated, IMP PMID:25194163
- mys-4 (Histone acetyltransferase): implicated via orthology, IEA based on Kat6a (Mmu)
- daf-4 (Cell surface receptor daf-4;Serine/threonine-protein kinase receptor;receptor protein serine/threonine kinase): implicated via orthology, IEA based on Tgfbr2 (Mmu)
- ced-5 (Dedicator of cytokinesis protein 1): implicated via orthology, IEA based on Dock1 (Mmu)
- hst-1 (Heparan sulfate N-sulfotransferase 1): implicated via orthology, IEA based on Ndst1 (Mmu)
- plx-1 (Sema domain-containing protein): implicated via orthology, IEA based on Plxnd1 (Mmu)
- mls-1 (T-box transcription factor mls-1): implicated via orthology, IEA based on TBX1 (Hsa), Tbx1 (Mmu)
- Y37B11A.3 (Citrate transport protein): implicated via orthology, IEA based on sea (Dme)
- alh-1 (Aldehyde dehydrogenase domain-containing protein;aldehyde dehydrogenase (NAD(+))): implicated via orthology, IEA based on Aldh1a2 (Mmu)
- dcr-1 (Death-promoting deoxyribonuclease): implicated via orthology, IEA based on Dicer1 (Mmu)
- ufd-1 (Ubiquitin fusion degradation protein 1 homolog): implicated via orthology, IEA based on UFD1 (Hsa)
- ced-2 (Cell death abnormality protein 2;SH3 domain-containing protein): implicated via orthology, IEA based on Crkl (Mmu)
- mrpl-15 (Large ribosomal subunit protein uL15m): implicated via orthology, IEA based on mRpL15 (Dme)
- tbx-9 (T-box transcription factor tbx-9): implicated via orthology, IEA based on Tbx1 (Mmu)
- egl-17 (uncharacterized protein): implicated via orthology, IEA based on Fgf8 (Mmu)
- jac-1 (Fibronectin type-III domain-containing protein;Juxtamembrane domain-associated catenin): implicated via orthology, IEA based on ARVCF (Hsa)
- alh-2 (Aldehyde dehydrogenase domain-containing protein): implicated via orthology, IEA based on Aldh1a2 (Mmu)

Disease: DiGeorge syndrome
A syndrome that has material basis in a large deletion of the chromosome 22q11.2 region which includes the DGS gene needed for development of the thymus and related glands with subsequent lack of T-cell production.
Identifier: DOID:11198
Synonyms: 22q11.2 deletion syndrome; 22q11.2DS; autosomal dominant Opitz G Bbb syndrome; chromosome 22q11.2 deletion syndrome; DGS; DiGeorge's syndrome
Parent terms: is a autosomal dominant disease; is a 22q11 Deletion Syndrome
